Set: Torin1
Species: Homo sapiens
Database: Harmonizome dataset LINCS KinomeScan Kinase Inhibitor Targets
Description: A member of the class of pyridoquinolines that is 9-(quinolin-3-yl)benzo[h][1,6]naphthyridin-2-one bearing an additional 4-(4-propionylpiperazin-1-yl)-3-(trifluoromethyl)phenyl substituent at position 1. (Chemical Entities of Biological Interest Ontology, CHEBI_84327)
Set type: small molecule
Association: kinase-small molecule associations by percent inhibition of kinase by small molecule
Measurement: chemical bioactivity

Genes (16):
CDC42BPA, PIK3CA, CDC42BPG, RIPK1, CDC42BPB, CSNK1D, HIPK4, CDK8, LIMK2, MAP4K4, NEK5, CDK2, TNK1, INSR, MAP4K5, TTK
